heparan sulfate sulfotransferase activity
Homo sapiens, Harmonizome dataset GO Molecular Function Annotations 2015

Catalysis of the reaction: 3'-phosphoadenosine 5'-phosphosulfate + heparan sulfate = adenosine 3',5'-bisphosphate + sulfated heparan sulfate. (Gene Ontology, GO_0034483)

Link: http://amigo.geneontology.org/amigo/term/GO:0034483
Set type: molecular function

Genes (13):
HS6ST2, NDST2, HS3ST3B1, NDST4, NDST1, HS6ST3, NDST3, HS6ST1, HS3ST2, HS3ST4, HS3ST5, HS3ST1, HS3ST3A1
